# Passive transport by Aquaporins

Organism: Homo sapiens
Source: Harmonizome dataset Reactome Pathways 2014
Set type: pathway

Genes (12):
AQP1, AQP10, AQP11, AQP2, AQP3, AQP4, AQP5, AQP6, AQP7, AQP8, AQP9, MIP

Link: http://www.reactome.org/PathwayBrowser/#/R-HSA-432047
